Transcription factor: ZNF793 (zinc finger protein 793)
Species: Homo sapiens
Database: ChEA3 tissue library, endocrine glands
Content: genes co-expressed with the factor in samples of this tissue

Co-expressed genes (300):
MTCO1P2, ATP1A4, C5orf63, ZNF556, MTND4LP30, XPNPEP3, ZNF3, SLC13A5, NEUROD1, ZBTB8B, ZNF280B, RP4-569D19.5, SLC24A2, CCR4, MTND6P3, ZNF419, PAQR8, INPP5F, METTL2A, TMEM266, PRR20A, PRR20B, PRR20D, PRR20E, RP11-1081K18.1,
OR2AS2P, PRSS58, RP11-24P24.1, AC083939.1, IGKV3-31, MTND6P14, RP1-281E18.1, RP1-91N13.1, RP11-932O9.3, DEFB107B, MTND6P11, RP11-627K11.5, DUXAP6, AC005178.1, OR4C13, RBM22P12, OR4P4, RP11-1277H1.3, OR4Q2, AC010967.1, SLC20A1P3, AC073465.2, RP11-228O6.2, RP11-25P11.2, AC092578.1,
AZU1P1, OR10C1, PRAMEF32P, OR51P1P, AC009500.2, RPS29P28, RP11-56P9.8, SLC20A1P2, RP11-286H14.2, KRT128P, LCE3E, BTBD7P2, RP11-344N17.9, CTC-788C1.2, RP5-1046G13.2, OR4T1P, VN1R25P, RNF152, FTHL17, BTG3P1, RAET1M, CTD-2542C24.9, ARAFP2, KRTAP19-4, OR4C50P,
EXOGP1, CYP46A4P, RP11-118G23.4, CH17-219N22.1, RP11-197O8.1, GU182343.1, AC008173.1, APOOP3, DEFB107A, CH17-60O17.1, OR8U8, RP11-341A22.1, RPS26P5, SSU72L3, RP11-11L12.2, CRIPTOP1, CH17-232I21.1, VN1R4, RP11-810F22.1, UBE2Q2P8, RP11-856M7.8, RP11-738O11.9, OR4A18P, OR5BE1P, RP11-622A1.1,
RP5-1004I9.2, MARK2P10, COX6B1P7, MRPS23, RP11-360K13.2, OR13Z3P, H4C7, MTND3P17, RP11-460E7.9, SNRPGP19, AC004987.10, OR4A15, RP3-491M17.1, AARS1P1, RP11-715F10.6, CFTRP3, CH507-236L23.4, OR2T3, EIF4A3P1, RP11-174C7.1, TRIM60P9Y, RP11-362M19.1, RP11-280K24.6, RP3-437C15.2, RP11-893G17.4,
RP11-303G3.10, DRAXINP1, MBD3L3, RP11-557C9.3, OR10AG1, OR4X1, RP3-455E7.1, RP11-488I4.2, DUXAP2, RP11-346K17.3, AC008984.5, CTC-461H2.3, DEFA11P, FABP12P1, IGHVII-65-1, KRTAP9-3, PTP4A1P5, RBMY1A3P, RP11-499P1.1, RP11-587P21.1, RP11-5K16.3, RP11-670N15.2, RP11-672A2.7, RP11-864G5.8, RP13-324D24.1,
SEPTIN14P17, SLC2AXP1, TUBBP11, XXBAC-BPG13B8.11, RP11-314A15.3, RP11-292K15.1, MTND6P25, AC063976.2, ELK1P1, DEFB108A, AF003529.2, TXNL1P1, CTD-2011G17.1, FTLP18, MRPL57P7, SNRPGP11, RP11-158I3.1, BRK1P2, CHEK2P3, PRR20FP, RAB28P1, RP1-81D8.6, RP11-158L12.2, AC005609.2, DEFB108D,
OR5AC2, PAXBP1P1, PGAM1P13, RCC2P2, RP1-300I2.3, RP11-167H9.1, RP11-350G8.4, RP11-402G3.6, RP11-402P6.6, RP11-432M8.14, RP13-34L8.7, RP13-359K18.1, SLC2A13P1, RP1-107N3.2, UBQLN4P2, ENPP7P13, RP11-626I20.2, RP11-12P19.2, RP11-134N8.2, MTND4LP3, MTCO2P6, RP11-321E2.6, RP11-140I16.2, OR5L1, OR7G2,
RP11-754I20.1, HNRNPDLP3, RP11-568A7.1, SRGNP1, YPEL5P3, RP11-347H15.6, RP11-108M12.2, MBD3L4, RP11-484M3.5, RP11-419L9.1, RP11-529A4.5, OR4S1, RP11-745A24.3, ADAM2, OR5T1, PGBD4P6, RP11-657G5.2, RP1-321E8.4, AP1B1P2, RP4-562D20.2, RP11-760D2.12, COX6CP4, CU104787.1, RP11-508N22.11, RP11-805L22.1,
RP11-74M13.6, AC151960.1, RP11-149P14.1, RP11-841C19.4, RP11-369J21.11, KRTAP15-1, RP1-118J21.24, RP11-812E19.13, CTC-550M4.1, CTD-2206N4.1, CTD-2309H9.4, OFD1P18Y, RP11-593P24.4, RP11-5C23.4, FGFR3P1, TOMM22P1, IGLVVI-25-1, RP11-74M13.3, UBE2Q2P9, TUBB3P2, RP11-630H24.4, CLUHP11, MED13P1, AC009491.1, AC107399.1,
RP11-119F7.6, RP11-275N1.3, RP6-166C19.22, RP11-15J23.1, RP4-753D5.3, RP11-131J4.12, RPP40P2, RP1-73A14.2, MTND1P26, AGGF1P9, RP11-696N14.3, RP1-90J4.2, OR8J1, PYY3, RP11-79J24.1, RP1-81D8.5, RP11-75A5.1, PIGPP2, DUTP4, FABP5P13, RP11-80N2.2, RP11-402D21.3, RP11-626K17.2, TRAV15, AC023274.4,
COX6CP8, IGHD3OR15-3A, IGHD3OR15-3B, LA16C-17H1.3, RP11-432M8.2, POU5F1P7, RP11-814M22.2, OR52E3P, CYCSP30, AC018865.11, RP11-76E17.1, TRBV21OR9-2, XXYAC-YR12DB5.1, MRPL32P1, RP3-357I16.1, RP11-829H16.1, TUBB4BP1, AC027124.3, AC062016.1, AL591704.7, AP000351.1, RBMY2OP, RP11-265D19.8, RP11-321E2.12, RP11-450H5.4
